Organism: Homo sapiens
Source: Harmonizome dataset TISSUES Text-mining Tissue Protein Expression Evidence Scores
Set type: tissue
Association: protein-tissue associations from automated text-mining of biomedical literature
Measurement: association by text-mining

Genes (2238):
NPHS1, AQP2, ALB, REN, NPHS2, CD79A, LRP2, DNAH8, PTH, TGFB1, FN1, ACE, AVP, SYNPO, NPPA, KCNJ1, B2M, CD2AP, WT1, SLC22A6, CUBN, CCN2, MPV17, SLC22A8, THY1,
CLCN5, INS, UMOD, ACTN4, CCL2, WNK4, NR3C2, SLC12A3, AGT, AQP1, FGF23, SGK1, SLC12A1, SLC26A4, EDN1, PCNA, AQP3, SLC9A3, AVPR2, CLCNKB, TRPV5, ALPP, PKD1, ALPL, ALPG,
HAVCR1, FBXL20, EDA, CLDN16, KIRREL1, LCN2, SPP1, PAX2, CASP3, KL, KNG1, SOD2, IL1B, RARA, WNK1, SCNN1A, TRPC6, SCNN1G, TALDO1, ICAM1, NHERF1, SERPINE1, CAT, CDH1, DECR1,
GGT1, LYZ, TNF, AKT1, SLC34A1, SMAD2, PLA2G1B, EMP1, ATP11A, NEDD4L, CST3, OCRL, BMP7, SLC3A1, CLCNKA, KYAT1, ATP6AP2, AKR1B1, PTPRO, ACE2, IGF1, TJP1, PDGFB, PTGS2, NOX4,
PDXP, SLC5A4, NOS3, MGAM, SERPINB7, SLC14A2, TRPM6, JUN, FTH1, AGTR1, SMAD3, COL4A3, CALCA, MME, BSND, HMOX1, MMP2, CASR, SLC4A4, SCNN1B, PKD2, RHBG, CD44, BAX, SLC7A9,
SMAD7, RHCG, SLC22A12, ATP6V1B1, FTL, SIX2, SLC22A2, PLA2R1, EDNRA, CALB1, PPARG, SYCN, ILK, OSGEP, ADCY2, IL6, SLC2A9, TIMP1, CYP27B1, MTOR, GSTA1, ENPEP, AQP4, HSD11B2, GSTA4,
NPR1, GSTA3, PDPN, GSTA2, CA2, PKD1P6, C3, GLB1, PKHD1, CD68, CYLD, SLC5A2, EZR, NHERF2, PLG, MMP9, VEGFA, GUCY2C, SLC4A1, GPX1, CFP, PDZK1, GPX5, GPX4, CABIN1,
PLCE1, SDC2, SRC, PTHLH, SLC34A3, TF, VCAM1, SLC26A7, LAP3, CALM2, CALM3, CALM1, CR1, COL4A5, NPPC, DNTT, STX2, SLC22A11, MB, FOS, ACTG1, ACTB, DPP4, GOT2, ADM,
AQP6, NR3C1, RAC1, SLC13A3, DCPS, ST8SIA2, RAC3, SLC47A1, ANXA7, PTPRU, ANPEP, CDH16, NPR3, KLHL3, ATP6V0A4, SLC22A9, SLC9A2, SLC2A2, PODXL, SLC26A1, ACP3, SLC26A6, ATP4A, TIMP2, COL4A4,
ABCC4, THBS1, TINAG, VDR, KCNJ16, CTNS, KCNMA1, CLTRN, RNASEH2A, DCN, DPEP1, P2RY2, NT5E, LMX1B, MYH9, EGFR, SLC9A5, AMBP, HNF1B, RCCD1, GCG, KLK1, DCT, KCNJ10, MPO,
SLC8A1, CFTR, TP53, ATP12A, TLR4, SLC9A1, SLC9A9, SLC4A8, HSPA4, MET, NID1, TRIAP1, KIRREL2, CTSB, SLC6A19, BDKRB2, SALL1, SLC9A6, AQP7, HSP90AA1, STAT3, AQP11, CD4, ABCB1, HBEGF,
FAH, TBK1, SLC13A2, GLS, PHEX, PIGA, PIGN, CFH, PRCC, NOS2, HOXB7, SLC49A4, F3, MAPK3, TAP1, TFEC, VHL, NFAT5, FXYD2, CCND1, FGF2, ANXA5, LAMB2, TGFBR2, STX1A,
PAX8, APOE, GLS2, NOS1, TRPV6, CLDN19, PPARA, NEDD4, GAPDH, PRTN3, SRMS, TNC, BGN, HIF1A, MAPK8, STC1, PLA2G4A, PTGER4, APOL1, SLC2A1, CLDN8, EGR1, CDKN1A, CLDN7, ABCC2,
CDKN1B, DMBT1, CASP9, CITED1, GDNF, WNT9B, CAV1, GUCA2B, CFHR5, SEBOX, LPA, SIRT1, CREB1, FBP1, LDLR, MAPK14, DDIT3, GLA, EIF2AK3, S100A4, DAO, JAK2, PRSS8, SPG7, PGC,
VCL, SLC13A1, SLCO4C1, CDK2, TRPV4, DDC, VWF, ADD1, GNAS, FGF1, SLC22A1, GC, IL1A, F8, F2, CMIP, INVS, CD55, MIOX, TXNIP, FLT1, HBA2, SDF4, STAT1, FOXD2,
GUSB, PDGFRB, WNT11, CYP2J2, RGN, SLC4A9, CSN1S1, PDGFA, GOT1, SMPDL3B, NFKBIA, CTSS, PTGS1, TGFBR1, PRB3, SLC34A2, HBA1, CYBA, PSMC6, SLC26A2, DNM2, KRT7, EDN3, INF2, DDN,
ANGPT1, UBE2S, CD59, PXN, PLAT, TSC2, AGER, SLC22A10, PLEKHH2, EDNRB, MICOS13, GJA1, ADORA1, SLC20A2, CD24, CYP11B2, AGTRAP, BCL2, GRK4, PVALB, SLC5A11, FOXI1, SGK3, CDC42, PLAU,
CNNM2, NOTCH1, KAT5, MIR192, CARD17P, PKLR, ADA, IGSF5, CYS1, CYP2B6, COL4A1, CCR2, MBTPS1, SLC1A5, SPHK1, PKM, INSR, SLC26A11, PTGIR, SORD, CASP8, CXCL10, G6PD, TREH, FCGRT,
MYO1E, PTGES, SMAD4, NES, IFT88, IRX2-DT, EYA1, LGALS3, SLC7A7, HK1, BCL2L1, CXCL8, IGFBP1, NFE2L2, CDH2, AP1M2, SELP, B3GALT4, BDKRB1, RICTOR, WNK3, NPHP1, G6PC1, CLDN1, CDK4,
CDKN2A, ASAH2, NOTCH2, SLC3A2, TNS2, CA4, CD46, IL18, PTH1R, FASLG, CRP, MYO6, DCLK3, GGT2P, HPSE, NOTCH2NLA, SERPINA4, PARP1, SLC5A1, PIK3C2A, TLR2, NRP1, SST, SLC4A7, CALB2,
LAMA5, MAPK1, SLC17A3, ADCY6, TSPO, SCGB1A1, CUL3, RHCE, OCLN, CTSL, ANK1, CBLIF, TNFRSF12A, MMP7, DAG1, CDH6, COL1A2, ITGA2, EGF, TTR, ADAM17, PDGFD, EXOC5, ATP1B1, NPPB,
AP2M1, SLC22A7, POMC, INSRR, BECN1, DUOX2, DUOX1, CCL5, KIRREL3, DAB2, SLK, TH, APOB, PROM1, AQP5, SREBF1, MSN, FGFRL1, CLEC3B, SLC11A2, CD34, ITGA1, EPOR, VAMP2, CTSD,
AQP8, SLC6A20, C5AR1, EPO, CD40, SLC17A1, ANG, TGFB2, SEMA3A, GAS6, EIF4EBP1, ZEB2, GJB6, SLC14A1, GSR, FYN, MAP2K3, PTPN11, YWHAB, SMAD6, IGFBP3, THBD, ATP6V0A1, FGD1, LAMP2,
HMGCR, UBE2K, STX16, TLR3, HSD11B1, TRPC1, PPIG, SELE, LGALS4, VPS33B, HNF1A, YBX1, PTPN3, CLDN4, JAG1, ABCC3, HSPA8, GSTM2, ATIC, TFRC, RHD, MGP, GLCCI1, SLC41A1, ANXA2,
ODC1, TRPM7, ITGA3, DDOST, GATM, SLC5A12, ABCG2, PDE4A, AMACR, TBXAS1, CMA1, FH, CLU, TFE3, RAMP3, GSN, AXL, SERPINC1, SERPINB1, HMGB1, ANGPT2, FXYD4, PTPRC, STK39, MIF,
TGFB3, USF2, SLC25A11, SCARB1, LAMC1, FBN1, PRKN, NLRP12, RDX, MEPE, EPHB2, IL10, NDUFB8, EPHX2, ZHX2, TCF21, MAPK9, ADRA1D, STX4, SLC6A18, H3-3B, H3-3A, NOX1, MMP1, WTIP,
HP, DES, KLF15, KCNJ12, SCARB2, CCR5, GPX3, SERPINH1, SLC6A7, CXCL16, ELAVL1, INPP5E, KCNJ8, ABCC8, H3-7, SLC39A8, MN1, CALCRL, HPR, LEP, SERPINB8, SERPINF2, PC, MARCHF7, SPARC,
MIXL1, LCAT, MYD88, GJA5, SLC4A1AP, TMTC1, HSP90B1, MIP, DOT1L, PTGIS, OGDH, UBB, NLRP3, SLC26A9, ARHGEF12, CLDN2, NPHP4, S1PR2, FURIN, RET, MECOM, CCNI, VIM, ZNF135, SDC4,
CARS1, KCNQ1, RAMP2, HYOU1, CD40LG, HSPA4L, MMEL1, FUT4, DNASE1, IL2, ROBO2, RPS27A, PLCG1, AP2B1, F2R, PTGDS, ADAM10, SLC4A5, STOM, FGFR1, ARHGDIA, CRIM1, ITGA4, CD36, BMP4,
MAGI1, BCL2L11, TRPC3, HNRNPF, RCC1, NRP2, SP1, DICER1, ANKS6, GAD2, GZF1, ASS1, IFNA1, KCNA1, PTPN12, CA12, MDH1, MMP3, FLCN, CTDNEP1, KRT18, MMP14, RAC2, CAMK2G, DLL1,
HLA-B, IQGAP1, RBPJ, ELANE, CFI, FOLH1, KLF10, PCDH11Y, GLUL, HDAC9, KCNE1, GP2, UBC, NTN1, ADRA2B, NEK8, TXN, CFB, PTPRD, S100G, PCLAF, TFPI, ADCY10, TRPC5, UTS2,
MMD, KRT19, PCDH11X, MRS2, NSF, AMY2A, ETS1, CCL3, IGFBP5, PLA2G2A, TTC36, AFF2, CXCL1, ALPI, INPP5B, LHX1, SLC16A7, SLC22A20P, RIGI, NPY, ARF6, CDSN, NPHP3, PTGES2, MRPS7,
BMPR1A, SLC22A17, SLC12A2, STX3, A4GALT, COX5A, FGF7, GNA15, DEFB1, MLLT6, CD151, ARAP1, ITGB1, RAB5A, PTEN, CSK, CLIC5, CD80, TAC1, GNA11, PDZK1IP1, APOA1, NEK9, MDK, GFER,
LRPAP1, SDK1, ADD3, IGF1R, ABCA1, TLK2, CYP20A1, CYCS, ACHE, IAPP, AIFM1, PDE5A, ANXA1, HNF4A, IL36A, JADE1, ESR1, CYP2E1, HRAS, FDX1, ATP1A1, CSF2, CS, ADO, SMPD1,
KIF3A, GSS, TRPC4, CX3CR1, NPTXR, NCK1, ZFYVE9, ATG5, NPR2, SLC2A6, VCAN, PGF, FGFR2, GLP1R, HAS2, ALOX5, TSC1, GNS, EGLN3, CRYAB, TRIM37, CLDN17, SNAPIN, BGLAP, SYP,
COMT, OSR2, ZEB1, MUC1, SIK1, HPGDS, SLC28A2, CUX1, HGF, SLC26A10P, COMMD2, TNFRSF1A, EEA1, TAGLN, KAT2B, MAGI2, ROCK1, P2RX4, CLCN3, ROCK1P1, KHK, HPGD, RPTOR, CXCL2, IGFBP2,
CAMK2B, PARVA, SLC4A2, CYP4A11, LRRC47, NFKBIB, C2, TLE4, MDH2, ADCY3, CNTN1, MST1, CYP4V2, WNT7B, ITGAM, STC2, P2RX7, SOWAHB, SRY, GLO1, CXCR3, COL26A1, C3AR1, SERPINB6, PCDH12,
DRD3, CTTN, SLC5A8, KDR, SLC25A10, ALAD, CLDN14, MYO1C, CNOT2, SLC26A3, KIF3B, SLC41A3, NGFR, SLC12A7, CLEC1B, EHD3, LTBP1, ASL, FXYD5, PCBD1, ELMO1, CASK, FAT4, NR1H4, HSPA5,
OR6Y1, RAPGEF3, ATF3, FOXC1, SLC22A13, TNFSF13B, P2RX1, TERF2, XYLT2, ITIH4, UBE2D1, TLR9, RELA, SMURF1, FRAS1, DMRTA1, F2RL1, HPX, CA9, HEY1, DDR1, SELL, WDR37, ABCC1, SOSTDC1,
EPCAM, XBP1, COMMD5, OSR1, HDAC2, ITPR1, MT1F, INA, CCN3, TNFRSF1B, SMURF2, H1-10, MAP3K5, MANF, SLCO2A1, ATP1A4, GCLC, GCDH, ACKR5, AIF1L, MAFB, GRB2, ITGAL, CLEC2B, ECE1,
IL1RN, CUL5, BASP1, CTNNB1, KRT8, CXCL9, AP1M1, SOCS3, OGT, CALD1, ADAMTS13, BICC1, VIPAS39, CYP4F3, COQ6, VASH1, STXBP2, LEF1, CX3CL1, MASP1, MT1E, SLC10A2, CFL1, GSK3B, CXCL12,
GJD2, HSD17B6, TNFSF10, ANGPTL4, PTK2B, REL, FCGR2B, APAF1, ABCC10, ANGPTL3, GALNT3, F12, RACK1, ZNF699, PDSS2, COX4I1, ETV4, SUCLG2, UTS2R, KEAP1, IRX3, APOH, APRT, HLA-G, PDHX,
GZMM, TG, FOXP2, NGF, CP, TFCP2L1, LOX, CCR1, CADM1, GPR160, DNM1, M6PR, IRS1, IFITM3, LIN7C, PTPA, MBL2, OAT, ZNF77, AHSG, TCN2, MIR21, PF4, ATF2, CYP4F2,
PER1, CDK5, CAPN10, DYNLL1, SLC23A1, CCL13, RAPGEF4, PPARD, STK25, PDGFC, PPP1R12A, LTF, NPS, OR5AN1, GFAP, VWCE, SLC12A6, SLC7A10, SLC22A3, ARF1, PREP, NPNT, EFNB1, CD276, GJA4,
EEF2, INPP5A, DDAH1, AQP12A, TIMM44, IL2RA, ERN1, FBLL1, BMPER, SHH, RHAG, RBSN, SREBF2, ATF4, USF1, ITPR3, PLA2G6, CLDN3, SAA1, NAPSA, COMMD9, CTNND1, PHB1, RPS6KB1, COL1A1,
NHERF4, CBS, SLCO1A2, RALGPS1, DKK1, USP48, GAL3ST1, CDIPT, SLC4A3, KCTD3, SLC36A2, OXTR, USP2, MAP4, POU3F3, ATP6V1B2, NFATC1, NEUROD1, OLFML2A, ABCC6, ATF6, CTSA, IRX1, CALCR, VASP,
CHKA, KCNJ2, TYRO3, CSF1, MAP2, MFN2, CDKN1C, SMPD2, NSA2, SCPEP1, CAST, SHMT1, FADD, CHAT, SLC39A14, MLX, SLC47A2, HAMP, FCAMR, ACP2, CD9, DPT, TIMP3, ESAM, ENO2,
FBN2, PPIB, PLXNA1, RAB11A, MAPK7, HLA-C, ADRB2, TMEM60, TSLP, MT1X, SDCCAG8, AR, RGCC, FGF10, MAOB, RAPH1, TNS1, FMN1, COL8A1, GREM1, LGALS7, MYLK, COQ8B, NAA50, LEPR,
SLC6A6, IRF1, MKNK1, PER2, SERPINA5, GPNMB, SCAP, OPLAH, ZHX1, TICAM2, SLC4A10, MFAP2, AKAP10, FXYD1, HBE1, ITGB2, SMAD5, LAMP1, CXCR2, PDGFRA, TRAF2, VIP, PRKG1, SRA1, NOTCH4,
FECH, LGALS1, FCGR1A, VDAC1, CNR1, NCAM1, UNC5C, UNC13B, PFKM, PARD6A, PTAFR, IFT56, ETV5, SPRY1, KRAS, LYVE1, CD8A, VEGFC, HAS3, GPT, FGF8, FGF20, PPP3CA, TRAF6, SPDYA,
CPM, DAP, HLA-DQA2, XDH, SOCS1, F5, UAP1, SLC5A9, ADM2, HNRNPK, SLC28A1, ARGLU1, AKR1A1, CA14, CLMP, HLA-DQA1, IGF2, CXCL11, KCNA10, OSM, KEL, GNAQ, FGFR4, DNAJB1, MMP12,
SESN2, JUND, OSTM1, ADRA1B, CLDN10, SAMD4A, SLC7A8, RAB3A, IL4, RNASE7, TBXA2R, CCL20, RELB, SLC5A3, TFEB, MAL2, FPR1, PRKD1, CDH11, WDR83, ARPP21, PIR, PTGES3, SLC29A1, FABP1,
GADD45G, ENDOG, PYY, HFE, RPIA, ANKK1, CPN1, TBX1, HLA-E, GHR, SLC25A20, SCTR, HADH, CXCR1, FAT1, CD86, BMP2, CD74, SNX27, NQO1, SFRP4, HOXD11, COX6C, UQCR11, EEF2K,
SLC23A2, LNX1, HAT1, EIF4E, ABHD14A, ATP6V1A, SYT8, SUCNR1, KCNA7, MPDZ, CLCA4, CLCA2, STX7, SH2D4A, TSC22D2, CLCA1, TSC22D4, RGL3, CNDP1, ANKRA2, VAMP3, HIKESHI, KCNA6, KCNJ4, NAPA,
ENPP3, AMN, TSC22D3, SYT17, KANK2, MAF1, CNKSR3, MC3R, TSC22D1, SNRPB2, OXGR1, ZHX3, OSTF1, CEP290, SAFB2, DGKE, COL22A1, TTC21B, TBC1D4, HSPB9, CDH5, NDST1, PURB, KCNK12, CLINT1,
KCNK13, BLVRA, ARL4C, NUP88, CSNK1D, SDK2, LDLRAD4, PPP1R16B, GRIN3B, EPAS1, GNE, GPC3, SLC4A11, GPC4, CDC42BPB, AKAP13, ARMC9, KCNK1, CRNN, ZNF692, KCNA2, PIK3C3, SULF1, GABRR2, SHB,
OVCH2, SQOR, EHD4, GPR137B, PLS3, NUCLEOLIN, MEGF9, UBR4, FREM3, PODN, MPPED2, UBE2J1, SH2D5, C12orf57, PAXIP1, CLMN, AKAP6, PTPRA, MIRLET7A3, KCTD7, ZNF236, GPR79P, GPR4, LIMS2, COL8A2,
VMAC, HINFP, LGALS14, SPSB4, LIMS3, ABT1, CDH4, RAB34, SLC38A4, SV2B, USE1, SYNJ1, MYO5C, ENO1, ABCC5, CTXN1, TPM4, SLC6A12, CCT2, PPP1R8, ASGR2, PPP4R1, MLPH, VAPA, MIR190A,
DCTN5, ASGR1, SGK2, STXBP4, GDPD5, KLF12, TMEM115, RAB23, HIF1AN, UBE2Q2, GATAD2B, L1CAM, FOXC2, TFDP2, GPAT2, ARHGAP24, NDRG2, PALM, MYOC, ZNF354B, ASCC3, SEPTIN7, PTGER3, HSPB1, SOX12,
APOL2, AKAP11, MAP4K2, ENSA, WDR72, TGOLN2, PRKG2, KIF23, SH3GL3, PPP1R16A, FREM2, SH3GL2, NDUFB9, MFAP5, MLXIPL, SLC28A3, MAP2K4, KIFBP, FXYD7, BDH1, H1-1, SCIN, SLC29A2, COX11, ADRA2A,
CDK12, NOSTRIN, NMT1, NTRK3, PAK2, PTPN14, PTK2, PNPLA6, MAPK10, CLOCK, SEMA3F, COQ7, CALR, LRRC7, TWSG1, RANGAP1, TLR10, ADCY4, LUM, GOLM1, INSIG1, CAPZB, COA8, NCKAP1, DUSP5,
UBE2E3, RBBP7, RAB11B, SNAP25, SYNPO2, AMOTL1, EVL, ARPC2, CYP24A1, TNS3, TLR1, AMPD2, NT5C1A, ENHO, MAP4K5, BTC, DIP2A, COQ2, DPP7, F8A1, F8A2, ARHGEF2, SCEL, OLFM1, DGAT2,
ATP13A4, RNPEP, PTPN1, MC5R, FKBP7, FKBP9, INPPL1, SMARCAL1, EGFL7, SMARCD3, SLC6A13, FKBP6, PGAP3, BCAS3, MMP16, TIPE2, MMUT, NFATC3, SLC18A1, ASPN, FKBP3, TIE1, GEN1, DDR2, LIAS,
KCNMB4, CRYGN, E2F5, GPC1, AKAP1, SUMO4, IFNA6, FKBP5, KRT20, TPI1, GNGT1, CLDN6, DUSP1, VAV2, TGFA, CNTN3, BCAR3, RAB43, XAF1, CST8, ADAM15, MAPK11, PRKAB1, PLD2, SEMA3C,
S100A6, FKBP10, UBE2W, RAB20, BAG4, PRKCSH, MLEC, PRKCG, P4HB, DBN1, RASL12, UCHL3, HAVCR2, DUSP6, HMBOX1, PKP4, ACTR2, DGAT1, MLLT3, SLC20A1, SLC29A4, HTRA2, FDFT1, LDHAL6A, ZFP36L1,
NLE1, FKBP2, DNPEP, STRADA, ICMT, ARPC3, DNM3, P2RX2, MYO9B, GLIS1, TLR5, TLR6, SLC16A6, ATG3, NR0B2, FMOD, SYTL2, BAMBI, GLIS2, MIR217, ADCY7, PAFAH2, GPLD1, CLNS1A, IMPA1,
MAP2K1, EIF2AK2, PALS1, GIT1, TNS4, VANGL2, KCNE4, MAP3K7, SALL2, PROM2, CAPN1, ADCY5, NPTN, FES, PRKCD, PTGER1, SLC41A2, PPP1R1B, CEACAM8, IFNE, CEACAM6, ERVW-1, TLR8, FGFBP1, FYRD1,
SNAP23, PIN1, H2BC11, CCK, IFNB1, SLC25A21, ZP3, ID3, PIAS4, CEL, CDHR5, TPCN1, SCN3A, FPR2, POLR1A, KAAG1, UBE2D4, GLIS3, MFSD8, MEP1B, RPS19, SULF2, MAPRE1, MEP1A, OGG1,
AQP10, PLOD2, ABCD3, HCN1, YWHAE, KAT7, HCK, MYG1, ABHD1, SLC44A2, DNAAF1, NPAS2, VAMP8, ID2, CLK1, ERV3-1, PEX11A, PRCP, FAR2, CNNM1, SLC9C1, GM2A, LDHB, SNRNP200, PHB2,
CNNM3, MXI1, FXYD3, CAPN13, SHMT2, HSD17B11, CFLAR, NR1H2, SUMO3, MATN2, HOXD3, CIB1, CYP2R1, PPM1K, SLC10A5, SLC16A10, ID1, ELF5, MYO7B, BLM, IL6ST, SLPI, PPP1CB, PKD2L1, UFC1,
B3GNT1, CACNG8, MC2R, FDXR, CTSH, PPP3CB, KREMEN2, POLB, FBRS, SUMO2, MT1G, JAK1, NR1D1, DSP, MYL12A, ADCYAP1, YBX3, PLIN3, MT1B, RYK, CNGA2, HGS, SCAI, PRSS1, GPATCH2,
MAP4K4, MINK1, ANXA4, BCL2A1, HAND1, BSN, MTG1, H4C3, H4C2, H4C1, H4C6, H4C5, H4C4, H4C12, H4C11, H4C9, H4C8, H4C15, H4C14, CADM4, ANTXR1, H4C13, H4C16, PRKX, SLCO4A1,
ARVCF, BIRC7, NPSR1, SLC2A12, RNF2, TRIB3, STAP2, SCN8A, AGTR2, MEOX2, RPGRIP1L, TXNDC9, ARID1A, ESM1, DRD5, GSTP1, LARS1, SLCO1C1, ANK3, PAH, HMGB2, IDH2, CLDN9, MLANA, ITGA5,
GAD1, BORA, KCNMB1, C1GALT1, BSX, CNN1, LECT2, SNX8, SDHAF2, ALX1, HCN2, SLC2A5, DTNA, AATF, SAP18, UCHL5, APCS, SLC12A5, TGM2, PACSIN2, PTPRF, NIT2, TPRG1L, GPSM1, TNFRSF25,
C4A, PSMB7, VSNL1, NR1H3, PPIF, CLEC4C, ENTPD1, ALDH8A1, KRT14, FOLR2, LCMT2, INSL6, PRMT1, SLC10A1, ACTN1, NLRP8, ATP5PO, GADD45A, FCGR2A, S100A9, AGXT, IL3RA, IL18BP, BCS1L, GPC5,
DDX1, PARVB, HMOX2, RRBP1, ETFA, NEXN, UGT2B4, ADCY1, ADCY9, KRT5, ACTR3, NACA3P, GRIK4, HEXB, PIP5K1B, RYR2, MIR145, PDS5B, MMP24, ZMPSTE24, NAGA, SEM1, GK, PBX3, GOLIM4,
ROCK2, PRKAG2, MAN1B1, SH3RF1, ADCY8, KCNC2, CELSR3, AREG, CA13, RAB18, NACA, CACNA1E, CAB39, INSC, CYP3A5, SLC12A4, MAPK15, UBP1, CAV3, BANF1, TXNRD1, IGLV5-48, TLN1, SLC30A3, PTGDR,
ASMT, NDFIP2, PTER, NALF2, FSTL1, EPB41L1, PYGB, PYGL, C5AR2, ASPSCR1, UGT2B7, PYGM, PPP6C, ITSN1, RND3, FGF9, MEIS2, PPP5C, HSD3B1, RASGRP1, PPP3CC, CTBP1, AFM, QPCT, PPP2CB,
PLD1, GPER1, OPRM1, SYT2, RAB27A, WDFY2, RAB13, ANGPT4, PPEF1, HEYL, LRRK2, BIRC2, GNPTAB, HEXA, TNFAIP6, LIN7A, VIL1, NR6A1, TPSG1, PGD, GRIA4, MCM7, ATOH7, FGL2, BRS3,
OXSR1, HSP90AB1, TFF1, BMI1, NLGN1, PPP1CC, IFT140, NCS1, ABCD1, ESPN, MARK3, EPRS1, FKBP4, MSRB1, ETV1, IDH3G, SDC1, SLC6A1, SYPL2, BIRC3, GRIA1, JAK3, TXNRD2, PPP4C, PORCN,
AAAS, PRP4K, EMILIN1, IDH3A, EPHX1, FHIT, PPP1CA, SNCB, TLK1, TACR1, TNRC6A, CFHR1, FUT6, VEGFB, IDH3B, GLIPR2, STYK1, AVPR1A, PPP2CA, OLIG2, STK4, GSX2, IL15, NTF3, LRP8,
CLDN15, CNGA3, VAMP1, EGLN1, GOLPH3, ERAP2, HHIP, HERC3, KNTC1, PON2, PRKD3, ZBTB16, MT1H, PLK4, PCDH19, KANK1, KPNA3, GNAI3, CNTFR, PPP2R5D, GRK2, CYP4A22, TRIM46, MYO5A, HERC4,
SLC25A14, DENR, TRPM4, PNMA2, PPIA, GPT2, PHC3, NPAT, CPLX2, RELN, EZH2, MYH1, NTF4, GRM8, ATP6V1D, SFTPA1, MALL, USP8, FGB, RAPGEF1, MT1A, S100A5, ATP2B1, MGLL, CES5A,
POLR2A, BLMH, PSPN, IMPDH2, WNT5A, UNC5D, NF2, RGS17, PASK, TFG, LY96, CNGA1, KRT34, ITGB1BP2, PATJ, TMEM176A, GGCT, ZFAND2A, CKAP4, SLC25A3, POLR3D, LCK, HK2, ABCC11, JUNB,
LGALS7B, CHRDL1, CYGB, TFR2, DHRS3, SIX4, ENAH, BLOC1S6, NEUROG2, ATP2B3, NFKBID, GPR176, TNR, RGS20, ADH1A, FEN1, EPHA1, IGLV2-8, KIF16B, ISG20, MAPKAP1, SLC24A3, WASF3, GABBR1, SLC25A30,
UNC13A, HRH2, ATP6AP1, TUB, IFT20, IRF2, F11R, HPD, UTS2B, PCSK7, CLIC4, TFAP2B, KCNN3, IGLL1, TYK2, ACACB, TRAF3, CTLA4, PSMA6, RIDA, GCK, CYBB, EPHB1, SH3PXD2B, TGIF2LX,
RGS2, HSPD1, HSF1, NOL3, APMAP, ARF3, KCNH5, PRLR, GSTZ1, CEBPD, PHGDH, DACT2, RAD18, KLK4, ITGB8, TAC4, MAOA, UBD, GRM5, SLC43A2, ACTC1, CA6, SCLY, P3H1, SLC5A6,
MT2A, CHD4, UTRN, BHLHE23, AKR1C2, LGMN, CYP3A4, MKRN1, SORL1, RGMB, PLA2G2D, EPHA5, ABCC12, MIR223, IKBKB, SAG, TPCN2, ABCB4, MMP10, CADPS, CPT1A, ARHGEF7, SORT1, GRM1, RXFP2,
GDF15, IL4I1, MAP3K15, CA3, POR, SLC35A2, MCTP2, NOTCH3, BCAN, PEBP1, APOM, RAPGEF2, MARK2, SMO, KCNQ4, B3GAT1, ADIPOQ, PLA2G10, FRMD3, GLUD1, COL4A6, MMS19, GCH1, SLC22A4, GAP43,
SPATA17, ABCG1, UGCG, RFNG, AXIN2, FIGNL1, PEX5, CNTF, SP8, MCTS1, LDHA, ARHGAP35, RXFP1

Set: nephron
A single excretory unit of the vertebrate kidney. (BRENDA Tissue and Enzyme Source Ontology, BTO_0000924)
